XAF1 (Homo sapiens): relations recorded in MSigDB transcription factor motif sets

XAF1 has its expression controlled by FOXO4; IRF1 [PMID 16530516]; IRF2; IRF7; STAT1; STAT2.